Organism: Homo sapiens
Source: Harmonizome dataset DISEASES Curated Gene-Disease Association Evidence Scores
Set type: disease
Association: gene-disease associations by integrating evidence from manual literature curation
Measurement: association by literature curation

Genes (39):
SCO1, COX6B1, TACO1, SLC25A4, PDHA1, NDUFAF2, NDUFA11, NDUFV1, NDUFA2, NDUFS3, NDUFA10, TYMP, SDHA, PDSS2, COX10, TIMM8A, NDUFS1, NDUFA12, FOXRED1, LRPPRC, NDUFAF5, NDUFS4, NDUFS8, FASTKD2, COX15,
NDUFS7, DNA2, TWNK, PDHB, MTFMT, POLG, NDUFS2, POLG2, COXFA4, SURF1, SCO2, MGME1, NDUFA1, RRM2B

Gene list: mitochondrial metabolism disease
An inherited metabolic disorder that involves mitochondrial metabolism dysfunction. (Human Disease Ontology, DOID_700)
